Organism: Mus musculus
Source: miEAA, miRTarBase mature

microRNAs (2):
mmu-miR-26a-5p, mmu-miR-324-3p

microRNA set: Ttpal
